Disease: autosomal recessive nonsyndromic deafness 8
Species: Caenorhabditis elegans
Database: Alliance of Genome Resources disease annotations
Description: An autosomal recessive nonsyndromic deafness that has material basis in mutation in the TMPRSS3 gene on chromosome 21q22.
Identifier: DOID:0110527
Synonyms: autosomal recessive deafness 8; AUTOSOMAL RECESSIVE NONSYNDROMIC HEARING LOSS 8; Deafness, Autosomal Recessive 10; Deafness, Autosomal Recessive 8/10; DEAFNESS, CHILDHOOD-ONSET NEUROSENSORY, AUTOSOMAL RECESSIVE 8; DFNB10
Parent terms: is a autosomal recessive nonsyndromic deafness
Evidence codes: IEA electronic annotation

Associated genes (1):
- try-1 (Peptidase S1 domain-containing protein): implicated via orthology, IEA based on TMPRSS3 (Hsa)
